# presynaptic grid

Organism: Homo sapiens
Source: Harmonizome dataset COMPARTMENTS Text-mining Protein Localization Evidence Scores
Set type: cellular component
Association: protein-cellular component associations from automated text-mining of biomedical literature
Measurement: association by text-mining

A hexagonal array of electron dense particles attached to the cytoplasmic face of the presynaptic membrane. (Gene Ontology, GO_1990013)

Genes (13):
GRM7, PLPP6, GRM8, PDSS1, GRM1, GRM4, KARS1, GRM2, BSN, GYPE, GRM5, MARCHF7, ALB
